Organism: Rattus norvegicus
Source: miEAA, miRBase Seed family mature

microRNAs (1):
rno-miR-206-5p

microRNA set: CAUGCUU
